# Cancer stem cell, Undefined, Teratocarcinoma

Organism: Homo sapiens
Source: CellMarker 2.0
Tissue: Undefined
Condition: Teratocarcinoma

Marker genes (1):
- PROM1 (prominin 1): reported as CD133; experiment (PMID 23890123)

Papers: MicroRNA-21 promotes the ovarian teratocarcinoma PA1 cell line by sustaining cancer stem/progenitor populations in vitro. Stem cell research & therapy 2013 (PMID 23890123)
